Kallikrein-14 (KLK14)
Therapeutic Target Database, patented-recorded target

Gene: KLK14
Synonyms: hK14; Kallikrein-like protein 6; KLKL6; KLK-L6
Class: Peptidase
EC number: EC 3.4.21.-
Function: May activate/inactivate the proteinase-activated receptors F2R, F2RL1 and F2RL3 and other kallikreins including KLK1, KLK3, KLK5 and KLK11. May function in seminal clot liquefaction through direct cleavage of the semenogelin SEMG1 and SEMG2 and activation of KLK3. May function through desmoglein DSG1 cleavage in epidermal desquamation a process by which the most superficial corneocytes are shed from the skin surface. May be involved in several aspects of tumor progression including growth, invasion and angiogenesis. Serine-type endopeptidase with a dual trypsin-like and chymotrypsin-like substrate specificity.

Drugs by highest clinical status
Investigative: PMID23849879C3 (inhibitor); PMID25489658C4d (inhibitor)
